# LTBP3

Organism: Homo sapiens
Source: miEAA, NPInter precursor

microRNAs (3):
hsa-mir-196a-2, hsa-mir-29c, hsa-mir-150
